# illness

Organism: Homo sapiens
Source: Harmonizome dataset GeneRIF Biological Term Annotations
Set type: biological term
Association: gene-biological term associations from literature-supported statements describing functions of genes
Measurement: association by literature curation

Genes (103):
ALPL DISC2 MAPT ST8SIA2 DAOA SLC29A1 MRC1 PON1 EGFR LEPQTL1 S100B NPY IL10 GSK3B CPLX2 ADRB2 THRA DIO2 GFAP STAT1 DISC1 COMT VWF AVPR2 TPH1
ANGPT2 DRD2 NR3C1 NRXN1 DRD1 TIMELESS SLC2A4 ST8SIA1 NOS1AP BDNF MMP9 IFNL3 CD274 NOTCH4 FYN IL6 MTHFR SLC6A4 SOD1 FMR1 CLOCK DEL22Q11.2 GRIK4 ACE MS4A2
BMAL1 MICB ANGPT1 CAMK2A SLC6A3 HTR2A HK1 DOCK9 IL18 NRG1 MAOA TFF3 FCGR2A PDCD1 TNXB APOE HTR2C PDE4B PCSK9 TNF DIO3 ADIPOQ ARVCF NEWENTRY MICA
F5 LEPR LEP TNFSF13B BRAF CCK NOS1 PYY RBP4 ERBB4 SMN2 AKT1 CRP MIR150 CPLX1 CD163 NFKB1 TTR ITGA2B CHRFAM7A DAOA-AS1 NPPB THRB MEOX2 HTR1A
POMC SNCA CACNA1C
